BZZ1
Saccharomyces cerevisiae, Enrichr library PPI Hub Proteins

Set type: proteins that physically interact with the named protein or belong to its complex
Resource: http://amp.pharm.mssm.edu/X2K

Genes (124):
- ABM1 (Abm1p)
- ALE1 (lysophospholipid acyltransferase)
- APE2 (metallo-aminopeptidase)
- APM2 (Apm2p)
- APP1 (phosphatidate phosphatase APP1)
- ARC35 (Arc35p)
- ATG17 (protein kinase regulatory subunit ATG17)
- ATG19 (Atg19p)
- ATG3 (Atg3p)
- ATP12 (ATP synthase complex assembly protein ATP12)
- BNR1 (formin BNR1)
- BOS1 (Bos1p)
- BSC1 (Bsc1p)
- BSP1 (Bsp1p)
- BUR6 (negative cofactor 2 transcription regulator complex subunit BUR6)
- CAP1 (Cap1p)
- CAR1 (arginase)
- CLD1 (carboxylic ester hydrolase)
- CSM2 (Csm2p)
- DAN1 (Dan1p)
- DLS1 (Dls1p)
- DOA4 (ubiquitin-specific protease DOA4)
- ECM25 (Ecm25p)
- ECM4 (S-glutathionyl-(chloro)hydroquinone reductase)
- ECO1 (Eco1p)
- EDC1 (Edc1p)
- EDE1 (Ede1p)
- ERG24 (delta(14)-sterol reductase)
- ERG6 (sterol 24-C-methyltransferase)
- FIR1 (Fir1p)
- GET3 (guanine nucleotide exchange factor GET3)
- GMH1 (Gmh1p)
- GRR1 (SCF ubiquitin ligase complex subunit GRR1)
- GTR1 (Rag GTPase GTR1)
- GTT3 (Gtt3p)
- HSP150 (heat shock protein HSP150)
- HSP82 (Hsp90 family chaperone HSP82)
- IMH1 (Imh1p)
- IZH2 (PAQR-type receptor)
- JAC1 (J-type chaperone JAC1)
- KGD2 (dihydrolipoyl transsuccinylase)
- KRE9 (Kre9p)
- KTR3 (mannosyltransferase KTR3)
- LAS17 (actin-binding protein LAS17)
- LDB17 (Ldb17p)
- LPD1 (dihydrolipoyl dehydrogenase)
- MRS1 (Mrs1p)
- MTO1 (tRNA modification protein MTO1)
- MYO3 (myosin 3)
- MYO5 (myosin 5)
- NAF1 (RNA-binding snoRNP assembly protein)
- NIP100 (Nip100p)
- NIS1 (Nis1p)
- NOP6 (Nop6p)
- NSG1 (Nsg1p)
- PAU4 (seripauperin PAU4)
- PER1 (Per1p)
- PER33 (Per33p)
- PHO86 (Pho86p)
- PIG2 (putative protein phosphatase regulator PIG2)
- PLP2 (Plp2p)
- PNC1 (nicotinamidase)
- PPH21 (phosphoprotein phosphatase 2A catalytic subunit PPH21)
- PRE8 (proteasome core particle subunit alpha 2)
- PRP21 (Prp21p)
- QCR7 (ubiquinol--cytochrome-c reductase subunit 7)
- RBD2 (putative rhomboid protease RBD2)
- RDS3 (U2 snRNP complex subunit RDS3)
- RIM1 (Rim1p)
- RIM2 (Rim2p)
- RPB8 (DNA-directed RNA polymerase core subunit RPB8)
- RPL11A (60S ribosomal protein uL5 RPL11A)
- RPL12A (60S ribosomal protein uL11 RPL12A)
- RPL13B (60S ribosomal protein eL13 RPL13B)
- RPL16B (60S ribosomal protein uL13 RPL16B)
- RPL19A (60S ribosomal protein eL19 RPL19A)
- RPL23A (60S ribosomal protein uL14 RPL23A)
- RPL2A (60S ribosomal protein uL2 RPL2A)
- RPL30 (60S ribosomal protein eL30 RPL30)
- RPL35A (60S ribosomal protein uL29 RPL35A)
- RPL38 (60S ribosomal protein eL38 RPL38)
- RPL6B (60S ribosomal protein eL6 RPL6B)
- RPS11A (40S ribosomal protein uS17 RPS11A)
- RPS14B (40S ribosomal protein uS11 RPS14B)
- RPS26A (40S ribosomal protein eS26 RPS26A)
- RPS6A (40S ribosomal protein eS6 RPS6A)
- RRD2 (peptidylprolyl isomerase RRD2)
- RRP43 (exosome non-catalytic core subunit RRP43)
- RSM23 (mitochondrial 37S ribosomal protein mS29 RSM23)
- RSM27 (mitochondrial 37S ribosomal protein mS33 RSM27)
- RSP5 (NEDD4 family E3 ubiquitin-protein ligase)
- RTT101 (cullin RTT101)
- SEN2 (tRNA splicing endonuclease subunit SEN2)
- SHC1 (Shc1p)
- SIP1 (Sip1p)
- SLA1 (cytoskeletal protein-binding protein SLA1)
- SLF1 (Slf1p)
- SNA3 (Sna3p)
- SPC29 (Spc29p)
- SPP382 (mRNA splicing protein SPP382)
- SSA1 (Hsp70 family ATPase SSA1)
- SSA2 (Hsp70 family chaperone SSA2)
- SSB1 (Hsp70 family ATPase SSB1)
- SSE1 (adenyl-nucleotide exchange factor SSE1)
- STM1 (Stm1p)
- SUR1 (mannosylinositol phosphorylceramide synthase catalytic subunit SUR1)
- SYF1 (mRNA splicing protein SYF1)
- SYP1 (Syp1p)
- TIM22 (translocation channel protein TIM22)
- TIS11 (Tis11p)
- TLG2 (t-SNARE syntaxin TLG2)
- TSC13 (trans-2-enoyl-CoA reductase (NADPH) TSC13)
- UBC7 (E2 ubiquitin-conjugating protein UBC7)
- UBP7 (ubiquitin-specific protease UBP7)
- URM1 (ubiquitin-related modifier URM1)
- VMA2 (H(+)-transporting V1 sector ATPase subunit B)
- VPS64 (Vps64p)
- VPS73 (putative sugar transporter)
- VRG4 (GDP-mannose transporter)
- VRP1 (Vrp1p)
- VTC4 (Vtc4p)
- YFT2 (Yft2p)
- ZRT3 (Zn(2+) transporter ZRT3)
- ZUO1 (zuotin)
